DEF6 (Homo sapiens): relations recorded in MSigDB transcription factor motif sets

DEF6 has its expression controlled by CRX; ELF2; ETS1; ETS2; MYOD1; SP1; TCF3; TFCP2; ZEB1.